GO term: taste receptor activity
Species: Drosophila melanogaster
Database: Gene Ontology annotations
Description: Combining with soluble compounds to initiate a change in cell activity. These receptors are responsible for the sense of taste.
Identifier: GO:0008527
Synonyms: gustatory receptor
Parent terms: is a transmembrane signaling receptor activity
Child terms with annotated genes: sour taste receptor activity (1); sweet taste receptor activity (9); ionotropic taste receptor activity (15)
Aspect: molecular function
Evidence codes: IDA direct assay; IEA electronic annotation; IMP mutant phenotype; ISS sequence or structural similarity; NAS non-traceable author statement; TAS traceable author statement

Genes annotated directly (54):
- Gr22b (Gustatory receptor 22b): enables, ISS PMID:14608037
- Gr22f (Gustatory receptor 22f): enables, NAS PMID:11516643; ISS PMID:10710312
- Gr64f (Gustatory receptor 64f): enables, NAS PMID:11516643; IEA
- Gr59c (Gustatory receptor 59c): enables, NAS PMID:10710312; NAS PMID:11516643; ISS PMID:10710312
- Gr32a (Gustatory receptor 32a): enables, NAS PMID:10710312; NAS PMID:11516643
- Gr61a (Gustatory receptor 61a): enables, NAS PMID:11516643; IEA
- Gr93d (Gustatory receptor 93d): enables, ISS PMID:10710312
- Gr22e (Gustatory receptor 22e): enables, NAS PMID:11516643
- Gr59b (Gustatory receptor 59b): enables, ISS PMID:14608037
- Gr10a (Gustatory receptor 10a): enables, NAS PMID:11516643
- Gr64a (Gustatory receptor 64a): enables, NAS PMID:11516643; IEA
- Gr58a (Gustatory receptor 58a): enables, NAS PMID:10710312; NAS PMID:11516643
- Gr47a (Gustatory receptor 47a): enables, ISS PMID:10710312
- Gr64c (Gustatory receptor 64c): enables, NAS PMID:11516643; IEA
- Gr59e (Gustatory receptor 59e): enables, NAS PMID:10710312; NAS PMID:11516643
- Gr2a (Gustatory receptor 2a): enables, NAS PMID:10710312; NAS PMID:11516643; ISS PMID:10710312
- Gr22c (Gustatory receptor 22c): enables, NAS PMID:11516643; ISS PMID:10710312; ISS PMID:14608037
- Gr8a (Gustatory receptor 8a): enables, NAS PMID:11516643
- Gr22a (Gustatory receptor 22a): enables, NAS PMID:11516643
- Gr36c (Gustatory receptor 36c): enables, NAS PMID:11516643
- Gr28a (Gustatory receptor 28a): enables, NAS PMID:11516643
- Gr39b (Gustatory receptor 39b): enables, NAS PMID:10710312; NAS PMID:11516643; ISS PMID:10710312
- Gr23a (Gustatory receptor 23a): enables, NAS PMID:10710312; NAS PMID:11516643
- Gr93b (Gustatory receptor 93b): enables, NAS PMID:10710312; NAS PMID:11516643
- Gr64d (Gustatory receptor 64d): enables, NAS PMID:11516643; IEA
- Gr21a (Gustatory receptor 21a): enables, NAS PMID:10710312; NAS PMID:11516643
- Gr28b (Gustatory receptor 28b): enables, NAS PMID:11516643; ISS PMID:10710312
- Gr59d (Gustatory receptor 59d): enables, NAS PMID:10710312; NAS PMID:11516643; ISS PMID:10710312
- Gr58b (Gustatory receptor 58b): enables, NAS PMID:10710312; NAS PMID:11516643
- Gr36b (Gustatory receptor 36b): enables, NAS PMID:11516643
- Gr64b (Gustatory receptor 64b): enables, NAS PMID:11516643; IEA
- Gr58c (Gustatory receptor 58c): enables, NAS PMID:10710312; NAS PMID:11516643
- Gr66a (Gustatory receptor 66a): enables, NAS PMID:11516643
- Gr85a (Gustatory receptor 85a): enables, NAS PMID:11516643
- Gr63a (Gustatory receptor 63a): enables, NAS PMID:11516643
- Gr64e (Gustatory receptor 64e): enables, IEA
- Gr9a (Gustatory receptor 9a): enables, ISS PMID:14608037
- Gr57a (Gustatory receptor 57a): enables, NAS PMID:10710312; NAS PMID:11516643
- Gr68a (Gustatory receptor 68a): enables, NAS PMID:11516643; ISS PMID:10710312
- Gr47b (Gustatory receptor 47b): enables, ISS PMID:10710312
- Gr36a (Gustatory receptor 36a): enables, NAS PMID:11516643; ISS PMID:10710312
- Gr33a (Gustatory receptor 33a): enables, NAS PMID:11516643
- Gr93a (Gustatory receptor 93a): enables, NAS PMID:10710312; NAS PMID:11516643
- Gr5a (Gustatory receptor 5a): enables, NAS PMID:10710312; NAS PMID:11516643; IMP PMID:11566105; IMP PMID:11704765; 2 more
- Gr59f (Gustatory receptor 59f): enables, NAS PMID:10710312; NAS PMID:11516643
- Gr89a (Gustatory receptor 89a): enables, ISS PMID:14608037
- alka (alkaliphile): enables, IDA (part of cellular response to alkaline pH; part of chloride transmembrane transport; part of detection of chemical stimulus involved in sensory perception of taste; occurs in plasma membrane) PMID:36941450
- Gr92a (Gustatory receptor 92a): enables, NAS PMID:11516643; ISS
- Gr93c (Gustatory receptor 93c): enables, NAS PMID:10710312; NAS PMID:11516643
- Gr77a (Gustatory receptor 77a): enables, NAS PMID:10710312; NAS PMID:11516643
- Gr59a (Gustatory receptor 59a): enables, ISS PMID:14608037
- Gr39a (Gustatory receptor 39a): enables, NAS PMID:10710312; NAS PMID:11516643
- Gr43a (Gustatory receptor 43a): enables, NAS PMID:10710312; NAS PMID:11516643
- Gr22d (Gustatory receptor 22d): enables, ISS PMID:14608037

Shown not to apply (3):
- Grl65a (Gustatory receptor-like 65a): enables, TAS PMID:14608037
- Grl43a (Gustatory receptor-like 43a): enables, TAS PMID:14608037
- Grl36a (Gustatory receptor-like 36a): enables, TAS PMID:14608037

Further genes annotated to more specific terms (3):
- Ir76b (Ionotropic receptor 76b)
- Ir56d (Ionotropic receptor 56d)
- OtopLa (Otopetrin-like a)
